# positive regulation of histamine secretion by mast cell

Organism: Rattus norvegicus
Source: Gene Ontology annotations
Aspect: biological process
Evidence codes: IEA electronic annotation; ISO sequence orthology

Any process that activates or increases the frequency, rate or extent of histamine secretion by mast cell.

Genes annotated directly (4):
- Vamp8 (vesicle-associated membrane protein 8): involved in, ISO
- Pla2g3 (phospholipase A2, group III): involved in, IEA; ISO
- Vamp7 (vesicle-associated membrane protein 7): involved in, ISO
- Snx4 (sorting nexin 4): involved in, IEA; ISO

Identifier: GO:1903595
Synonyms: up regulation of histamine secretion by mast cell; up-regulation of histamine secretion by mast cell; upregulation of histamine secretion by mast cell
Parent terms: is a positive regulation of mast cell degranulation; is a positive regulation of hormone secretion; is a positive regulation of inflammatory response; is a positive regulation of multicellular organismal process; is a regulation of histamine secretion by mast cell
Regulates: positively regulates histamine secretion by mast cell
